Gene set: ATP metabolic process (GO:0046034)
Species: Drosophila melanogaster
Database: FlyEnrichr library GO Biological Process GeneRIF Predicted zscore
Set type: genes predicted for the term from their co-expression with genes already linked to it

Genes (52):
Ace, app, Atg1, bchs, beta-Spec, CenG1A, CG3632, crb, Dab, DIP2, drpr, dve, Dys, ewg, futsch, Hsp70Bc, inaE, jvl, Khc-73, lap, Lerp, Lpin, Lrrk, ltl, Mctp,
Mhcl, milt, Nf1, nwk, par-1, Pcf11, ph-d, Pkn, pyd, Rbcn-3A, rg, rhea, shot, sick, siz, sky, spen, Su(z)2, tay, TyrR, unc-13, WASp, Wdr62, wit, wnd,
wrd, zfh2
